# Meckel syndrome 3

Organism: Rattus norvegicus
Source: Alliance of Genome Resources disease annotations
Evidence codes: IAGP association of genotype and phenotype; IEA electronic annotation

A Meckel syndrome that has material basis in an autosomal recessive mutation of the TMEM67 gene on chromosome 8q22.1.

Associated genes (1):
- Tmem67 (transmembrane protein 67): implicated via orthology, IEA based on TMEM67 (Hsa), tmem67 (Dre) | implicated, IAGP (Tmem67<wpk>) PMID:16415887; IAGP PMID:16415887

Identifier: DOID:0070117
Synonyms: Meckel-Gruber Syndrome, Type 3; Meckel syndrome type 3; MKS3
Parent terms: is a Meckel syndrome; is a polycystic kidney disease; is a Encephalocele; is a Ciliary Motility Disorders
